Organism: Mus musculus
Source: Alliance of Genome Resources disease annotations
Evidence codes: IEA electronic annotation; TAS traceable author statement

Associated genes (2):
- Abcc8 (ATP-binding cassette, sub-family C member 8): implicated via orthology, IEA based on abcc8 (Dre)
- Gck (glucokinase): implicated via orthology, IEA based on GLK1 (Sce)

Shown not to apply (1):
- Abcc8 : not implicated, TAS (Abcc8<tm1.1Mgn>) PMID:12149271; TAS (Abcc8<tm1Jbry>) PMID:10734066

Further genes annotated to more specific terms (8):
Slc16a1, Slc25a36, Ctns, Glud1, Hadh, Kcnj11, Insr, Slc25a33

Disease: hyperinsulinemic hypoglycemia
A carbohydrate metabolic disorder that involves low blood glucose resulting from an excess of insulin.
Identifier: DOID:13317
Synonyms: autosomal recessive hyperinsulinism; familial hyperinsulinism with pancreatic nesidioblastosis; hyperinsulinemia hypoglycemia of infancy; hyperinsulinemic hypoglycemia of infancy; infancy hyperinsulinemia hypoglycemia; islet cell hyperplasia
Parent terms: is a hypoglycemia
Child terms with annotated genes: familial hyperinsulinemic hypoglycemia 7 (2); familial hyperinsulinemic hypoglycemia 4 (1); familial hyperinsulinemic hypoglycemia 3 (1); familial hyperinsulinemic hypoglycemia 6 (1); familial hyperinsulinemic hypoglycemia 2 (1); familial hyperinsulinemic hypoglycemia 1 (1); familial hyperinsulinemic hypoglycemia 5 (1); familial hyperinsulinemic hypoglycemia 8 (2)
